Organism: Gallus gallus
Source: miRDB v6.0
Method: targets predicted by MirTarget, scored from 50 to 100; a score above 80 is most likely real

Predicted targets, score 80 to 90 (68):
- ABHD17C (abhydrolase domain containing 17C)
- ADAMTS17 (ADAM metallopeptidase with thrombospondin type 1 motif 17)
- AFF4 (AF4/FMR2 family member 4)
- AGAP1 (ArfGAP with GTPase domain, ankyrin repeat and PH domain 1)
- ARHGAP15 (Rho GTPase activating protein 15)
- ASPHD1 (aspartate beta-hydroxylase domain containing 1)
- BCAT1 (branched chain amino acid transaminase 1)
- CAMLG (calcium modulating ligand)
- CEMIP2 (cell migration inducing hyaluronidase 2)
- CNOT8 (CCR4-NOT transcription complex subunit 8)
- CZIB (CXXC motif containing zinc binding protein)
- DAP (death associated protein)
- ELP2 (elongator acetyltransferase complex subunit 2)
- ERC1 (ELKS/RAB6-interacting/CAST family member 1)
- ESM1 (endothelial cell specific molecule 1)
- FAM114A1 (family with sequence similarity 114 member A1)
- FAM168B (family with sequence similarity 168 member B)
- GAREM1 (GRB2 associated regulator of MAPK1 subtype 1)
- GHRHR-LR (growth hormone releasing hormone receptor)
- GLRB (glycine receptor beta)
- HAPLN1 (hyaluronan and proteoglycan link protein 1)
- HIBCH (3-hydroxyisobutyryl-CoA hydrolase)
- HMBOX1 (homeobox containing 1)
- HMGB1 (high mobility group box 1)
- HNRNPH1 (heterogeneous nuclear ribonucleoprotein H1)
- INSYN2B (inhibitory synaptic factor family member 2B)
- IQGAP2 (IQ motif containing GTPase activating protein 2)
- KCTD5 (potassium channel tetramerization domain containing 5)
- LIN54 (lin-54 DREAM MuvB core complex component)
- LOC770492 (ras-related and estrogen-regulated growth inhibitor-like)
- MANSC4 (MANSC domain containing 4)
- MAP3K8 (mitogen-activated protein kinase kinase kinase 8)
- MFSD2B (major facilitator superfamily domain containing 2B)
- MIGA2 (mitoguardin 2)
- MINAR1 (membrane integral NOTCH2 associated receptor 1)
- MOCOS (molybdenum cofactor sulfurase)
- NFATC3 (nuclear factor of activated T-cells 3)
- NPC2 (NPC intracellular cholesterol transporter 2)
- PAX5 (paired box 5)
- PCDH17 (protocadherin 17)
- PDXK (pyridoxal (pyridoxine, vitamin B6) kinase)
- PFN2 (profilin 2)
- PIGG (phosphatidylinositol glycan anchor biosynthesis class G)
- PLEKHM2 (pleckstrin homology and RUN domain containing M2)
- PPP1R21 (protein phosphatase 1 regulatory subunit 21)
- PROS1 (protein S (alpha))
- PRPF18 (pre-mRNA processing factor 18)
- PRTFDC1 (phosphoribosyl transferase domain containing 1)
- PXYLP1 (2-phosphoxylose phosphatase 1)
- RAD51B (RAD51 paralog B)
- RAPGEF6 (Rap guanine nucleotide exchange factor 6)
- RCOR3 (REST corepressor 3)
- REEP1 (receptor accessory protein 1)
- SGTB (small glutamine rich tetratricopeptide repeat containing beta)
- SLC38A6 (solute carrier family 38 member 6)
- SLC9A3 (solute carrier family 9 member A3)
- SMURF2 (SMAD specific E3 ubiquitin protein ligase 2)
- SNX29 (sorting nexin 29)
- SSBP2 (single stranded DNA binding protein 2)
- STK24 (serine/threonine kinase 24)
- TC2N (tandem C2 domains, nuclear)
- TCEB1 (transcription elongation factor B subunit 1)
- TIPIN (TIMELESS interacting protein)
- TM4SF1a (transmembrane 4 L six family member 1a)
- TMTC4 (transmembrane and tetratricopeptide repeat containing 4)
- WASL (Wiskott-Aldrich syndrome like)
- XKR6 (XK related 6)
- ZAP1 (zinc finger antiviral protein 1)

Predicted targets, score 90 to 100 (19):
ACER3 ACOT2 ARC ATAD5 ATP8A2 CAPZA1 DGKQ DYRK3 FAM76B GNA14 NADK NFIL3 PDPN PHF20L1 RAB22A SERTAD2 STX7 TLE1 UBA2

Transcript models since retired from RefSeq, score 80 or more (48):
XM_004935790, XM_004937931, XM_004945080, XM_004945280, XM_004945282, XM_015274891, XM_015276826, XM_015277567, XM_015278045, XM_015279877, XM_015280234, XM_015280235, XM_015280341, XM_015280344, XM_015280885, XM_015282541, XM_015282543, XM_015282608, XM_015283668, XM_015283670, XM_015283671, XM_015283672, XM_015283677, XM_015283863, XM_015283988,
XM_015284901, XM_015285120, XM_015285126, XM_015285653, XM_015285654, XM_015286758, XM_015286786, XM_015286793, XM_015286800, XM_015289832, XM_015290266, XM_015292263, XM_015292264, XM_015292444, XM_015293722, XM_015293723, XM_015293725, XM_015293726, XM_015293730, XM_015293770, XM_015294302, XM_015297169, XM_419832

microRNA: gga-miR-7453-5p
